Organism: Gallus gallus
Source: Gene Ontology annotations
Aspect: molecular function
Evidence codes: IBA biological aspect of ancestor; IEA electronic annotation

Genes annotated directly (3):
- TRPM2 (transient receptor potential cation channel subfamily M member 2): enables, IBA; IEA
- MCOLN1 (mucolipin 1): enables, IEA
- P2RX4 (purinergic receptor P2X 4): enables, IEA

Further genes annotated to more specific terms (14):
BNIP1 CATSPER4 GRIK3 GRIN1 GRIN2B ITPR1 ITPR2 ITPR3 LOC101748756 MCOLN2 RYR2 RYR3 TPCN2 TRPA1

GO term: ligand-gated calcium channel activity
Enables the transmembrane transfer of a calcium ions by a channel that opens when a specific ligand has been bound by the channel complex or one of its constituent parts.
Identifier: GO:0099604
Parent terms: is a calcium channel activity; is a ligand-gated monoatomic cation channel activity
Child terms with annotated genes: intracellularly gated calcium channel activity (13); glutamate-gated calcium ion channel activity (3)
